Organism: Homo sapiens
Source: Harmonizome dataset HuBMAP ASCT+B Annotations
Set type: cell type
Association: gene-cell type associations from curated genetic association studies
Measurement: association by various assays and literature curation

Genes (19):
- BST1 (bone marrow stromal cell antigen 1)
- C3 (complement C3)
- CCL19 (C-C motif chemokine ligand 19)
- CCL21 (C-C motif chemokine ligand 21)
- CD74 (CD74 molecule)
- CFB (complement factor B)
- CLU (clusterin)
- CTSS (cathepsin S)
- CXCL13 (C-X-C motif chemokine ligand 13)
- CXCL9 (C-X-C motif chemokine ligand 9)
- DCN (decorin)
- DSC2 (desmocollin 2)
- ENPP2 (ectonucleotide pyrophosphatase/phosphodiesterase 2)
- IL7 (interleukin 7)
- MADCAM1 (mucosal vascular addressin cell adhesion molecule 1)
- MFGE8 (milk fat globule EGF and factor V/VIII domain containing)
- NGFR (nerve growth factor receptor)
- THBD (thrombomodulin)
- THY1 (Thy-1 cell surface antigen)

Gene set: Spleen_CT1_Fibroblastic Reticular Cell
Link: http://purl.obolibrary.org/obo/CL_1000489
